Organism: Drosophila melanogaster
Source: FlyBase phenotype annotations (phenotypic class, or the anatomical structure affected)

Genes whose perturbation gives this phenotype (2):
- N (Notch): N<55e11> (somatic clone) PMID:9553038
- Snr1 (Snf5-related 1): Snr1<R3> (somatic clone) PMID:12645932

Phenotype: socket
